Phenotype: abnormal microtubule cytoskeleton during vegetative growth
Species: Schizosaccharomyces pombe
Database: PomBase single-locus phenotype annotations
Description: A physical cellular phenotype observed in the vegetative growth phase of the life cycle in which the amount, distribution, or morphology of all or part of the microtubule cytoskeleton is abnormal.
Identifier: FYPO:0004315
Synonyms: abnormal microtubule cytoskeleton physical object quality during vegetative growth
Parent terms: is a abnormal subcellular component during vegetative growth; is a abnormal microtubule cytoskeleton
Child terms with annotated genes: mislocalized eMTOC (1); microtubules absent from cell (19); single microtubule bundle during mitotic interphase (13); microtubule bundles present in increased numbers (29); microtubule bundles present in decreased numbers (13); interphase microtubules present during mitosis (4); microtubules present in decreased numbers (6); abnormal cytoplasmic microtubules (63); abnormal post-anaphase array (13); microtubules present in increased numbers (3); astral microtubules present in decreased numbers (1)

Genes whose perturbation gives this phenotype (1):
- orb6 (serine/threonine protein kinase Orb6): orb6-25 (unknown, Not assayed or wild type, microscopy) PMID:18495844

Further genes annotated to more specific terms (112):
- mas5 (DNAJ domain-containing protein Mas5)
- amo1 (nuclear rim protein Amo1)
- sin1 (MAP kinase-interacting protein Sin1)
- nak1 (PAK-like kinase Nak1)
- fin1 (NIMA-like serine/threonine protein kinase Fin1)
- cdc12 (cytokinetic formin Cdc12)
- alp31 (tubulin-specific chaperone cofactor A Alp31)
- par1 (serine/threonine protein phosphatase PP2A regulatory subunit B-56 Par1)
- moe1 (translation initiation factor eIF3d)
- yaf9 (NuA4 and Swr1 complex YEATS family subunit Yaf9)
- elp4 (elongator complex subunit Elp4)
- meu17 (glucan-alpha-1,4-glucosidase)
- mor2 (morphogenesis protein Mor2)
- meu29 (protein meu29)
- mzt1 (putative mitotic spindle organizing protein Mzt1)
- alp7 (kinetochore-associated protein Alp7)
- kti12 (elongator complex-associated protein Kti2)
- rgf1 (RhoGEF family guanine nucleotide exchange factor Rgf1)
- rps1002 (40S ribosomal protein eS10)
- mug97 (protein mug97)
- sal3 (karyopherin/importin beta family nuclear import signal receptor Sal3)
- mmd1 (deoxyhypusine hydroxylase)
- pmo25 (mo25 family protein Pmo25)
- bgs1 (primary septum and spore wall linear 1,3-beta-glucan synthase catalytic subunit Bgs1)
- sbh1 (translocon beta subunit Sbh1)
- mcp1 (protein mcp1)
- apl4 (AP-1 complex subunit gamma)
- alp4 (gamma tubulin complex GCP2 subunit Alp4)
- bst1 (GPI inositol deacylase)
- pfd3 (prefoldin subunit Pfd3)
- klp6 (kinesin-8 family plus-end directed microtubule motor Klp6)
- rpl3202 (60S ribosomal protein eL32)
- rsp1 (random septum position protein, DNAJ domain protein Rsp1)
- prp17 (Prp19 complex WD repeat protein Prp17)
- elp3 (elongator complex histone acetyltransferase subunit Elp3)
- cph1 (Clr6 histone deacetylase-associated PHD protein-1 Cph1)
- cdc14 (SIN component Cdc14)
- SPOM_SPBC17A3.05C (J domain-containing protein)
- nda3 (beta-1 tubulin)
- cph2 (Clr6 histone deacetylase-associated PHD protein-2 Cph2)
- mal3 (microtubule-binding protein Mal3)
- for3 (formin For3)
- klp5 (kinesin-8 family plus-end directed microtubule motor Klp5)
- ubr1 (N-end-recognizing protein, UBR ubiquitin-protein ligase E3 Ubr1)
- swr1 (Swr1 complex histone chaperone module subunit, SNF2 family ATP-dependent chromatin remodeller Swr1)
- med18 (mediator complex subunit Med18)
- mto1 (gamma tubulin complex linker Mto1)
- tip1 (CLIP170 family protein Tip1)
- pom1 (DYRK family cell polarity protein kinase Pom1)
- tea1 (cell end marker Tea1)
- tea2 (kinesin family plus-end directed microtubule motor Tea2)
- cdc7 (serine/threonine protein kinase SIN pathway Cdc7)
- cdc13 (G2/M B-type cyclin Cdc13)
- mga2 (IPT/TIG ankyrin repeat-containing transcription regulator)
- plt1 (phosphate transporter)
- cdc10 (DNA-binding transcription factor, MBF transcription factor complex subunit Cdc10)
- wat1 (TOR complex subunit Wat1)
- alp41 (GTP-binding protein involved in beta-tubulin folding Alp41)
- hhp2 (serine/threonine protein kinase (CK1 family) Hhp2)
- dis2 (type 1 serine/threonine-protein phosphatase catalytic subunit Dis2)
- tea4 (tip elongation aberrant protein Tea4)
- ypa1 (type 2A protein phosphatase regulator)
- rpl3001 (60S ribosomal protein eL30)
- klp8 (kinesin-like protein Klp8)
- paa1 (serine/threonine protein phosphatase PP2A scaffold subunit Paa1)
- elp6 (elongator complex subunit Elp6)
- mto2 (gamma tubulin complex linker Mto2)
- ght5 (plasma membrane high-affinity glucose/fructose:proton symporter Ght5)
- alg6 (glucosyltransferase Alg6)
- alp21 (tubulin-specific chaperone cofactor E)
- mrp1 (ncRNA)
- nop52 (Nop52 family nucleolar protein)
- pcs60 (acetyl-CoA ligase)
- vps71 (Swr1 complex histone chaperone module subunit Vps71)
- rst2 (DNA-binding transcription factor, glucose starvation sensing, Rst2)
- atb2 (tubulin alpha 2)
- fzo1 (dynamin-like GTPase fzo1)
- trp1322 (TRP-like ion channel protein)
- pca1 (metacaspase Pca1)
- tbc1 (tubulin specific chaperone cofactor C Tbc1)
- swd1 (Set1C complex subunit Swd1)
- alp14 (microtubule polymerase alp14)
- ase1 (antiparallel microtubule cross-linking factor Ase1)
- alp16 (gamma tubulin complex GCP6 subunit Alp16)
- rpn12 (proteasome regulatory particle lid subunit RPN12)
- fkh2 (DNA-binding forkhead transcription factor Fkh2)
- med20 (mediator complex subunit Med20)
- alp6 (gamma tubulin complex GCP3 subunit Alp6)
- rxt2 (Clr6 and Rpd3L histone deacetylase complex subunit Rxt2)
- utp502 (ribonucleoprotein complex protein Utp502)
- cuf1 (Cu-sensing transcription factor Cuf1)
- skb15 (p21-activated protein kinase inhibitor Skb15)
- alp1 (tubulin-specific chaperone cofactor D Alp1)
- svf1 (ER to Golgi ceramide transport protein, lipocalin superfamily Svf1)
- erd1 (EXS domain-containing protein)
- cbp1 (ARS-binding protein Cbp1)
- gtb1 (gamma-tubulin)
- pep3 (ubiquitin-protein ligase E3)
- png1 (chromatin modification-related protein)
- kap111 (karyopherin Kap111)
- pab1 (serine/threonine protein phosphatase PP2A regulatory subunit B-55 Pab1)
- tsf1 (translation elongation factor EF-Ts Tsf1)
- vps16 (HOPS complex subunit Vps16)
- iec1 (Ino80 complex subunit Iec1)
- pmt1 (DNA methyltransferase)
- pfd1 (prefoldin subunit 1)
- osh2 (sterol transfer protein Osh2)
- cdc11 (SIN component scaffold protein cdc11)
- mmb1 (mitochondrial microtubule binder Mmb1)
- alp11 (tubulin-specific chaperone cofactor B)
- asp1 (inositol hexakisphosphate kinase/inositol pyrophosphate synthase)
- cdt2 (WD repeat protein Cdt2)
